Disease: Kanzaki disease
Species: Mus musculus
Database: Alliance of Genome Resources disease annotations
Description: A Schindler disease characterized by adult-onset of angiokeratoma corporis diffusum and mild intellectual impairment that has material basis in homozygous mutation in the gene encoding alpha-N-galactosaminidase (NAGA) on chromosome 22q13.
Identifier: DOID:0112319
Synonyms: alpha-N-acetylgalactosaminidase deficiency adult onset; Alpha-N-acetylgalactosaminidase deficiency type 2; alpha-N-Acetylgalactosaminidase Deficiency, Type II; NAGA deficiency type 2; NAGA Deficiency, Type II; Schindler disease, type 2
Parent terms: is a Schindler disease
Evidence codes: IEA electronic annotation

Associated genes (1):
- Naga (N-acetyl galactosaminidase, alpha): implicated via orthology, IEA based on NAGA (Hsa)
